Meckel's cartilage pre-cartilage condensation
Mus musculus, Alliance of Genome Resources curated wild-type expression

Identifier: EMAPA:17358
Parent terms: is a pre-cartilage condensation; part of mandibular process mesenchyme
Aspect: anatomical structure

Genes expressed here (8):
- Bmp2 (bone morphogenetic protein 2): (TS19, RNA in situ) PMID:23891934
- Bmp7 (bone morphogenetic protein 7): (TS19, RNA in situ) PMID:23891934
- Nkx3-2 (NK3 homeobox 2): (TS19, RNA in situ) PMID:9256352
- Tgfbr2 (transforming growth factor, beta receptor II): (TS19, immunohistochemistry) PMID:7641785
- Foxc2 (forkhead box C2): (TS19, RNA in situ) PMID:9409679
- Nog (noggin): (TS19, knock-in reporter) PMID:23891934
- Sox9 (SRY (sex determining region Y)-box 9): (TS19, RNA in situ) PMID:23891934
- Zeb1 (zinc finger E-box binding homeobox 1): (TS19, knock-in reporter) PMID:16598713
